microRNA set: Ube2g1
Species: Rattus norvegicus
Database: miEAA, miRTarBase mature

microRNAs (1):
- rno-miR-199a-5p
